Organism: Homo sapiens
Source: Harmonizome dataset Pathway Commons Protein-Protein Interactions
Set type: interacting protein
Association: protein-protein associations from low-throughput or high-throughput protein-protein interaction data
Measurement: association by data aggregation

Genes (117):
RBM14, CACNA1D, TRPC7, ITPR1, SYN1, CACNA1E, CACNA2D2, CLIC2, S100A13, FGF1, SMAD2, CACNB4, SYN2, SV2B, RYR3, STX4, TSPOAP1, VAMP2, TRPV5, CACNA1B, CACNB1, CACNB3, ATP2B4, PPARG, CACNG2,
GOLM1, MCOLN2, FKBP1B, STXBP1, SYN3, NR1H3, NAPA, ZDHHC17, NEDD4, CATSPER4, CATSPER3, TRPV2, CATSPERB, P2RX1, CNGA1, SYT4, HTR3D, CNGB1, TRPC3, TRDN, TFAP2A, CALM1, UBC, CATSPERD, TRPV6,
CACNA1A, TRPC5, CATSPERG, NSF, ORAI1, TRPM8, RYR2, CATSPER1, EPS15, TRPV1, STX2, PPFIA4, TRPM2, ITPR3, TPCN2, ATP2B3, COPS4, TRPV4, TRPM1, HTR3B, TRPM6, RACK1, CBFB, SIN3A, UNC13B,
CACNA2D3, CPLX1, TRPV3, SYNCRIP, STX3, TPCN1, ATP2B2, TRPM7, NR3C1, CATSPER2, PCBD1, TRPC4, RIMS1, TFCP2, TRPA1, STX1A, MCOLN1, PPFIA1, SV2C, ATP2B1, RYR1, PPFIA3, STON2, CHAT, IKBKG,
SNAP25, PPFIA2, STIM1, IRF3, MCOLN3, TRPC1, SRI, TRPM3, CACNG4, TRPC4AP, CACNA1C, C6orf15, TRPC6, ITPR2, CACNB2, HTR3A, HTR3C

Gene set: SYT1
synaptotagmin I. The synaptotagmins are integral membrane proteins of synaptic vesicles thought to serve as Ca(2+) sensors in the process of vesicular trafficking and exocytosis. Calcium binding to synaptotagmin-1 participates in triggering neurotransmitter release at the synapse (Fernandez-Chacon et al., 2001 [PubMed 11242035]).[supplied by OMIM, Jul 2010] (NCBI Entrez Gene Database, 6857)
Link: http://www.ncbi.nlm.nih.gov/gene/6857
